GOBP_INTRACELLULAR_IRON_ION_HOMEOSTASIS
Mus musculus, MSigDB 2026.2.Mm, GO biological process

intracellular iron ion homeostasis

Exact source: GO:0006879

Members (82):
Abcb7, Aco1, Acvr2b, Alas2, Atp13a2, Atp6ap1, Atp6v0a2, Atp6v0d1, Atp6v1a, Atp6v1g1, B2m, Bdh2, Bmp2, Bmp6, Bmpr1a, Bola2, Ccdc115, Cisd1, Cp, Cyb561, Cyb561a3, Cybrd1, Egln1, Erfe, Fbxl5,
Frrs1, Ftdc1, Ftdc2, Fth1, Fthl17a, Fthl17b, Fthl17c, Fthl17e, Fthl17f, Ftl1, Ftmt, Fxn, Gdf2, Glrx3, Hamp, Hamp2, Hephl1, Hfe, Hif1a, Hjv, Hmox1, Hmox2, Hpx, Ifng, Ireb2,
Iscu, Lcn2, Mecr, Mon1a, Myc, Ncoa4, Ndfip1, Neo1, Nubp1, Picalm, Scara5, Sco1, Slc11a1, Slc11a2, Slc39a14, Slc39a8, Slc40a1, Slco2b1, Smad1, Smad4, Smad5, Smad9, Sod1, Steap2, Steap3,
Steap4, Tfr2, Tfrc, Tmem199, Tmprss6, Trf, Ttc7
